RPL21P97 (Homo sapiens): relations recorded in curated interaction databases

RPL21P97 interacts with EIF6 (BioGRID) [PMID 17353931].